Organism: Homo sapiens
Source: Harmonizome dataset GO Biological Process Annotations 2015
Set type: biological process

Genes (17):
ARID1A, ARID2, H2AC25, H2BC1, HMGA1, NFE2, SET, SMARCA4, SMARCB1, SMARCC1, SMARCC2, SMARCD1, SMARCD2, SMARCD3, SMARCE1, SUPT16H, TNP1

Gene set: nucleosome disassembly
The controlled breakdown of nucleosomes, the beadlike structural units of eukaryotic chromatin composed of histones and DNA. (Gene Ontology, GO_0006337)
Link: http://amigo.geneontology.org/amigo/term/GO:0006337
